GO term: mitotic chromosome movement towards spindle pole
Species: Canis lupus familiaris
Database: Gene Ontology annotations
Description: The cell cycle process in which the directed movement of chromosomes from the center of the spindle towards the spindle poles occurs. This mediates by the shortening of microtubules attached to the chromosomes, during mitosis.
Identifier: GO:0007079
Synonyms: chromosome migration to spindle pole during mitosis; chromosome movement towards spindle pole during mitosis; mitotic chromosome movement to spindle pole; mitotic sister chromosome movement towards spindle pole; sister chromosome movement towards spindle pole during mitosis
Parent terms: is a chromosome movement towards spindle pole; is a mitotic cell cycle process; part of mitotic sister chromatid segregation
Aspect: biological process
Evidence codes: IBA biological aspect of ancestor; IEA electronic annotation

Genes annotated directly (4):
- KATNB1 (katanin regulatory subunit B1): involved in, IEA
- KIF18B (kinesin family member 18B): involved in, IBA
- CENPE (centromere protein E): involved in, IEA
- KIF18A (kinesin family member 18A): involved in, IBA
